congenital symmetric circumferential skin creases 2
Mus musculus, Alliance of Genome Resources disease annotations

A multiple benign circumferential skin creases on limbs characterized by folding of excess skin, which leads to ringed creases, primarily of the limbs, intellectual disability, cleft palate, and dysmorphic features that has material basis in heterozygous mutation in the MAPRE2 gene on chromosome 18q12.1-q12.2.

Identifier: DOID:0112243
Synonyms: CSCSC2; MAPRE2-related condition
Parent terms: is a autosomal dominant disease; is a multiple benign circumferential skin creases on limbs
Evidence codes: IEA electronic annotation

Associated genes (1):
- Mapre2 (microtubule-associated protein, RP/EB family, member 2): implicated via orthology, IEA based on MAPRE2 (Hsa)
